# MP_ABNORMAL_TRABECULAR_BONE_MASS

Organism: Mus musculus
Source: MSigDB 2026.2.Mm, Mammalian Phenotype Ontology

anomaly in the total amount of trabecular bone tissue contained in the skeleton

Members (46):
Cd40, Cd40lg, Cnot3, Csf1, Cthrc1, Ctsk, Dcstamp, Fndc5, Gab2, Gsk3b, Il10, Itgb2, Lgals3, Lrp5, Ltbp3, Mcph1, Mgp, Mmp13, Nfix, Nlrp3, Npffr2, P3h1, Pcdh7, Pkd1, Plekhm1,
Plxna1, Pparg, Rin3, Sfrp4, Siglec15, Smurf1, Sost, Spon1, Spry2, Src, Tcirg1, Thra, Tle4, Tm4sf19, Tmem178, Tnfrsf11b, Tnni2, Tob1, Tyrobp, Zbtb40, Zfp467

Exact source: MP:0010871
